# regulation of chromatin organization

Organism: Drosophila melanogaster
Source: Gene Ontology annotations
Aspect: biological process
Evidence codes: IBA biological aspect of ancestor; IMP mutant phenotype

Any process that modulates the frequency, rate or extent of chromatin organization.

Genes annotated directly (7):
- Parp1 (Poly-(ADP-ribose) polymerase 1): involved in, IMP PMID:12183365
- mrt (martik): involved in, IMP PMID:30208321
- mu2 (mutator 2): involved in, IMP PMID:25934801
- Ssrp (Structure specific recognition protein): involved in, IMP PMID:12815073; IBA
- mamo (maternal gene required for meiosis): involved in, IMP PMID:23876313
- dre4 (dre4): involved in, IMP PMID:12815073
- mod(mdg4) (modifier of mdg4): involved in, IMP PMID:7664338

Further genes annotated to more specific terms (22):
Sirt6 Mekk1 Ubc6 wge Stat92E Jasper Kdm3 lwr mle pgc snoRNA:U3:9B HP1b hop Acf Snp Bap60 Su(var)3-7 Bre1 Usp7 Ulp1 mute bur

Identifier: GO:1902275
Synonyms: regulation of chromatin organisation; regulation of establishment or maintenance of chromatin architecture
Parent terms: is a regulation of cellular component organization
Regulates: regulates chromatin organization
Child terms with annotated genes: regulation of heterochromatin organization (23); negative regulation of chromatin organization (10); positive regulation of chromatin organization (11)
